SLC12A7
Homo sapiens, miEAA, NPInter precursor

microRNAs (2):
- hsa-mir-24-1
- hsa-mir-6838
